Organism: Candida parapsilosis CDC317
Source: Gene Ontology annotations
Aspect: molecular function
Evidence codes: IEA electronic annotation

Genes annotated directly (1):
- CPAR2_206120 (uncharacterized protein): enables, IEA

GO term: uracil DNA N-glycosylase activity
Catalysis of the cleavage of the N-C1' glycosidic bond between the damaged DNA base and the deoxyribose sugar, releasing a free base and leaving an apyrimidinic (AP) site. Enzymes with this activity recognize and remove uracil bases in DNA that result from the deamination of cytosine or the misincorporation of dUTP opposite an adenine.
Identifier: GO:0004844
Synonyms: uracil-DNA glycosylase activity
Parent terms: is a deaminated base DNA N-glycosylase activity
